# mmu-miR-129-5p

Organism: Mus musculus
Source: RegNetwork

Targets (432):
4930503L19Rik, Aard, Abcc5, Acbd6, Acoxl, Acp1, Acsl4, Actn1, Acvr1c, Adam10, Add3, Adgrl1, Adrb1, Agap1, Agfg1, Ahdc1, Akap10, Akap9, Als2cl, Amd1, Amd2, Amotl2, Angpt2, Anxa3, Ap3b1,
Apc, Arhgef10l, Arhgef9, Arid1b, Arl5a, Arnt, Arrdc3, Art3, Ash1l, Atp8b2, AU022751, AW554918, B3galt1, Bach2, Bahcc1, Banp, Bbx, BC031353, Bcl11b, Bcl6, Bclaf3, Bcorl1, Bhlhb9, Bmpr2, Bptf,
Braf, Brsk1, Btbd10, Bud31, Cacna2d1, Cacna2d2, Cacnb4, Cadm1, Cadm2, Calm1, Camk2n1, Camk4, Camta1, Capza3, Cavin2, Cbx4, Cbx6, Cbx7, Ccdc28a, Cct3, Cd93, Cdc42ep3, Celf1, Celf2, Celf4,
Chl1, Chmp2b, Chrna3, Clint1, Cnbp, Cntn3, Cntn4, Col2a1, Crebzf, Csmd1, Cstf2t, Ctdspl2, Ctnnd1, Cxxc4, Dab2ip, Dcx, Ddx3x, Dennd10, Dera, Dixdc1, Dlx2, Dmd, Dmrta2, Dnajc13, Dnmt3a,
Dock3, Dok2, Dusp10, Dusp2, Dync1i2, Dyrk1a, Ebf1, Eda, Efcab3, Efnb2, Efr3a, Egr1, Eif4a2, Eif4g3, Elavl4, Eml5, Emx2, Eno1, Eno1b, Ep300, Epha8, Ephb1, Esrrg, Ets1, Etv1,
Etv5, Etv6, Exosc8, Fam114a2, Far2, Fbxw22, Fgf7, Fhip2a, Fign, Fkbp5, Fmn1, Fmr1, Fndc3b, Fndc5, Fnip1, Foxb1, Foxp2, Foxp4, Frmpd4, Frs2, Fryl, Fubp1, Fyn, G3bp1, G6pc3,
Gabbr2, Gabpb2, Galnt1, Gbf1, Gde1, Gdnf, Gfm1, Gfra2, Glcci1, Glrx3, Glyr1, Gm527, Gnaq, Grm5, Gsk3b, Hapln1, Hdac9, Hdgf, Hdgfl3, Hic2, Hmgb1, Hnrnpa1, Hnrnpa3, Hnrnpul2, Hook3,
Hormad2, Hoxc10, Hps3, Iffo2, Igf1, Igsf3, Ilf3, Ing3, Ino80d, Insyn2b, Irak2, Irf2bpl, Isl1, Itga5, Itgb6, Jade1, Jag1, Kalrn, Kat6b, Kcnd2, Kctd1, Kdm2a, Kdr, Kif26a, Klhl6,
Klra1, Kmt2c, Kpna6, L1cam, Lims1, Lmna, Lrrc40, Lrrc4c, Lrrtm3, Ly6g6d, Ly86, Magi1, Mal2, Man1a, Map2, Map3k1, Map3k5, Map7, Mapk1, Mapkbp1, Mapre1, Marcksl1, Mast4, Matr3, Mbnl1,
Mecp2, Med12l, Med13, Med13l, Med26, Mef2a, Meis1, Mex3a, Mindy2, Mll2, Mob2, Msi2, Myrip, Myt1l, Naa25, Naa35, Nalf1, Ncbp1, Ndst2, Neurod2, Nfatc3, Nfia, Nfib, Nfic, Nfkbia,
Npepps, Nppa, Npr2, Nptx1, Nr2c2, Nrcam, Nrn1, Nrxn1, Nrxn2, Nrxn3, Nufip2, Oaz2, Os9, Otx1, Oxr1, Pabpc1, Paip1, Parp6, Pax6, Pbx1, Pcbp2, Pcdh19, Pclo, Pde10a, Peli2,
Phactr1, Phaf1, Phf20, Phf21a, Phf3, Phf7, Piezo2, Pik3r1, Pitpna, Pitpnb, Pkp1, Plcg1, Plrg1, Pmepa1, Pmfbp1, Pou3f1, Ppa1, Ppfibp2, Prkar2b, Prkcb, Prpf3, Ptma, Ptp4a1, Ptpn4, Ptprg,
Ptprt, Ptprz1, Pus3, Rab21, Rbbp7, Rbfox2, Rbfox3, Rbpj, Rfx5, Rpgrip1l, Rpia, Rps6ka5, Rps6kb1, Rragd, Rsbn1l, Rufy2, Runx1, Runx1t1, Ryr2, S100a11, Samd8, Sbk1, Sbno1, Scn8a, Sec14l1,
Sephs1, Septin3, Setd7, Sgms1, Sh3kbp1, Shisal2b, Shox2, Shroom1, Shroom3, Sik2, Sim2, Slbp, Slc17a4, Slc17a6, Slc22a5, Slc24a2, Slc30a1, Slc9b1, Slmap, Smad2, Smcp, Smim10l2a, Smyd5, Snhg11, Snx27,
Sox2, Sox6, Sp110, Sp3, Sp4, Sp8, Spata6, Spin2c, Spire1, Srsf6, Ss18l2, St7, Stat5b, Stox2, Stxbp5, Styx, Sun2, Syt1, Tardbp, Tbc1d30, Tbl1xr1, Tcea1, Tcea3, Tcf21, Tcf4,
Tent4b, Terf2, Tgif2, Tial1, Tiparp, Tle4, Tmem62, Tmem98, Tmtc4, Tmub2, Tnfsf18, Tnrc6b, Tra2b, Trio, Trp53inp1, Tshz1, Ttc13, Ttc14, Ttc9c, Tulp4, Txn1, Ube2j2, Ube2r2, Ube3c, Ubr1,
Ugcg, Uncx, Usp28, Vcp, Vim, Vps26a, Vstm2b, Wwtr1, Xkr4, Xpo7, Xpr1, Yipf6, Ylpm1, Ywhab, Ywhah, Zbtb10, Zeb2, Zfhx3, Zfhx4, Zfp36l1, Zfp385a, Zfp410, Zfp608, Zfp609, Zfp703,
Zfp91, Zfp939, Zfx, Zic3, Zmat2, Zmat3, Znrf1
